# C-methyltransferase activity

Organism: Sus scrofa
Source: Gene Ontology annotations
Aspect: molecular function
Evidence codes: IEA electronic annotation

Catalysis of the transfer of a methyl group to the carbon atom of an acceptor molecule.

Genes annotated directly (1):
- TRMT2A (tRNA methyltransferase 2 homolog A): enables, IEA

Further genes annotated to more specific terms (8):
COQ5, NSUN2, NOP2, NSUN5, TRMT2B, NSUN6, NSUN4, A0A5G2QJQ4

Identifier: GO:0008169
Parent terms: is a methyltransferase activity
Child terms with annotated genes: 2-methoxy-6-polyprenyl-1,4-benzoquinol methyltransferase activity (1); rRNA (cytosine-C5-)-methyltransferase activity (6); rRNA (uridine-C5-)-methyltransferase activity (1)
